Disease: Primary vesicoureteric reflux
Species: Homo sapiens
Database: DisGeNET, all sources
UMLS: C0403622
Class: Congenital Abnormality

Score below 0.1, mostly text-mined (8):
- REN (renin)
- ACE (angiotensin I converting enzyme)
- TNC (tenascin C)
- KLK1 (kallikrein 1)
- RET (ret proto-oncogene)
- ROBO2 (roundabout guidance receptor 2)
- TGFB1 (transforming growth factor beta 1)
- OSR1 (odd-skipped related transcription factor 1)
